Phenotype: Brachydactyly (part 1 of 2)
Species: Homo sapiens
Database: Human Phenotype Ontology gene annotations
Description: Digits that appear disproportionately short compared to the hand/foot. The word brachydactyly is used here to describe a series distinct patterns of shortened digits (brachydactyly types A-E). This is the sense used here.
Identifier: HP:0001156
Synonyms: Brachydactyly syndrome; Short fingers or toes
Parent terms: is a Short digit
Child terms with annotated genes: Type D brachydactyly (1); Type B brachydactyly (2); Type E brachydactyly (5); Brachytelomesophalangy (1); Type A brachydactyly (27); Type C brachydactyly (2)

Genes with this phenotype in their diseases (381):
- LZTFL1: Bardet-Biedl syndrome (ORPHA:110, frequent); Bardet-Biedl syndrome 17 (OMIM:615994, 1/2)
- MAGEL2 (MAGE family member L2): Schaaf-Yang syndrome (OMIM:615547)
- PTDSS1: Lenz-Majewski hyperostotic dysplasia (ORPHA:2658, very frequent)
- FLNA: Terminal osseous dysplasia-pigmentary defects syndrome (ORPHA:88630, frequent); terminal osseous dysplasia-pigmentary defects syndrome (OMIM:300244, 5/6)
- KRAS: Noonan syndrome (ORPHA:648, occasional); Oculoectodermal syndrome (ORPHA:3339, frequent); Noonan syndrome 3 (OMIM:609942, 1/7)
- PSMD12: Stankiewicz-Isidor syndrome (OMIM:617516, 3/3)
- RRAS2: Noonan syndrome (ORPHA:648, occasional)
- RIT1: Noonan syndrome (ORPHA:648, occasional)
- HEATR3: Diamond-Blackfan anemia 21 (OMIM:620072, 4/6)
- GPC4: Keipert syndrome (OMIM:301026, 5/9)
- GATA6: Tetralogy of Fallot (ORPHA:3303, very frequent)
- GJA5 (gap junction protein alpha 5): chromosome 1q21.1 deletion syndrome (OMIM:612474, 1/21); Tetralogy of Fallot (ORPHA:3303, very frequent)
- PLCB3: spondylometaphyseal dysplasia with corneal dystrophy (OMIM:618961, 2/2)
- TRPS1: trichorhinophalangeal syndrome type I (OMIM:190350, 3/3); trichorhinophalangeal syndrome, type III (OMIM:190351, 2/2); Trichorhinophalangeal syndrome type 2 (ORPHA:502, occasional)
- KIF26A: cortical dysplasia, complex, with other brain malformations 11 (OMIM:620156, 1/4)
- POMP: proteasome-associated autoinflammatory syndrome 2 (OMIM:618048)
- RNU4ATAC: Lowry-Wood syndrome (ORPHA:1824, occasional); Roifman syndrome (ORPHA:353298, frequent); Lowry-Wood syndrome (OMIM:226960, 3/5); 3 more
- STX16: pseudohypoparathyroidism type 1B (OMIM:603233, occasional)
- GPX4: spondylometaphyseal dysplasia, Sedaghatian type (OMIM:250220)
- TRIO: intellectual developmental disorder, autosomal dominant 44, with microcephaly (OMIM:617061, 1/4)
- CSGALNACT1: skeletal dysplasia, mild, with joint laxity and advanced bone age (OMIM:618870, 2/3)
- SUFU: Gorlin syndrome (ORPHA:377, frequent)
- KIAA0753: Jeune syndrome (ORPHA:474, frequent); short-rib thoracic dysplasia 21 without polydactyly (OMIM:619479, 4/4); Orofaciodigital syndrome type 6 (ORPHA:2754, frequent)
- PPP3CA: arthrogryposis, cleft palate, craniosynostosis, and impaired intellectual development (OMIM:618265, 2/2)
- LTBP1 (latent transforming growth factor beta binding protein 1): cutis laxa, autosomal recessive, type 2E (OMIM:619451, 7/8)
- FGFR1: osteoglophonic dysplasia (OMIM:166250, 2/5); Osteoglosphonic dysplasia (ORPHA:2645, occasional)
- TGFBR2: Loeys-Dietz syndrome 2 (OMIM:610168)
- SDCCAG8 (SHH signaling and ciliogenesis regulator SDCCAG8): Bardet-Biedl syndrome (ORPHA:110, frequent)
- MRAS: Noonan syndrome (ORPHA:648, occasional)
- CCDC28B: Bardet-Biedl syndrome 1 (OMIM:209900)
- DBH: orthostatic hypotension 1 (OMIM:223360, 2/6)
- PDE6D: Orofaciodigital syndrome type 6 (ORPHA:2754, frequent)
- SALL4: Duane retraction syndrome (ORPHA:233, occasional)
- POR (cytochrome p450 oxidoreductase): Congenital adrenal hyperplasia due to cytochrome P450 oxidoreductase deficiency (ORPHA:95699, occasional)
- NIPBL: Cornelia de Lange syndrome 1 (OMIM:122470, 3/11)
- ZFPM2 (zinc finger protein, FOG family member 2): Tetralogy of Fallot (ORPHA:3303, very frequent)
- ERI1: spondyloepimetaphyseal dysplasia, Guo-Campeau type (OMIM:620663, 1/1); Hoxha-Aliu syndrome (OMIM:620662, 2/2)
- NOTCH2: Hajdu-Cheney syndrome (ORPHA:955, very frequent)
- PRKACB (protein kinase cAMP-activated catalytic subunit beta): cardioacrofacial dysplasia 2 (OMIM:619143, 2/4)
- SCAPER: Bardet-Biedl syndrome (ORPHA:110, frequent)
- CHD7: CHARGE syndrome (ORPHA:138, occasional)
- PITX1: Brachydactyly-elbow wrist dysplasia syndrome (ORPHA:1275, very frequent)
- PPP1CB: Noonan syndrome-like disorder with loose anagen hair (ORPHA:2701, occasional)
- PNPLA6: Laurence-Moon syndrome (ORPHA:2377, occasional)
- TNXB: Classical-like Ehlers-Danlos syndrome type 1 (ORPHA:230839, frequent)
- IFT43: Cranioectodermal dysplasia (ORPHA:1515, very frequent); cranioectodermal dysplasia 3 (OMIM:614099, 2/2); short-rib thoracic dysplasia 18 with polydactyly (OMIM:617866, 1/2)
- DONSON (DNA replication fork stabilization factor DONSON): Meier-Gorlin syndrome 10 (OMIM:621528, 1/1); microcephaly, short stature, and limb abnormalities (OMIM:617604, 2/29)
- ELFN1: Dursun-Ozgul neurodevelopmental syndrome (OMIM:621344, 1/1)
- ARID2: Coffin-Siris syndrome 6 (OMIM:617808)
- CCDC32: cardiofacioneurodevelopmental syndrome (OMIM:619123, 1/2)
- CASZ1: 1p36 deletion syndrome (ORPHA:1606, very frequent)
- GJA1: Oculodentodigital dysplasia (ORPHA:2710, occasional); Erythrokeratodermia variabilis (ORPHA:317, occasional)
- KIAA0586: Joubert syndrome with Jeune asphyxiating thoracic dystrophy (ORPHA:397715, occasional)
- SOS2: Noonan syndrome (ORPHA:648, occasional)
- MGAT2: MGAT2-CDG (ORPHA:79329, occasional)
- BBS10: Bardet-Biedl syndrome (ORPHA:110, frequent)
- FGF9: Multiple synostoses syndrome (ORPHA:3237, very frequent)
- BBS1: Bardet-Biedl syndrome 1 (OMIM:209900); Bardet-Biedl syndrome (ORPHA:110, frequent)
- CHSY1: temtamy preaxial brachydactyly syndrome (OMIM:605282); Temtamy preaxial brachydactyly syndrome (ORPHA:363417, frequent)
- SPRED2: Noonan syndrome (ORPHA:648, occasional)
- KAT6B: genitopatellar syndrome (OMIM:606170)
- PAX3: Waardenburg syndrome type 3 (OMIM:148820)
- DVL1: autosomal dominant Robinow syndrome 2 (OMIM:616331, 13/15); autosomal dominant Robinow syndrome 1 (OMIM:180700, 6/6); Autosomal dominant Robinow syndrome (ORPHA:3107, very frequent)
- UPF3B: Lujan-Fryns syndrome (ORPHA:776, occasional)
- GDF5: brachydactyly type A1C (OMIM:615072, 4/4); fibular hypoplasia and complex brachydactyly (OMIM:228900, very frequent); Acromesomelic dysplasia, Grebe type (ORPHA:2098, very frequent); 6 more
- SPEN: 1p36 deletion syndrome (ORPHA:1606, very frequent); Radio-Tartaglia syndrome (OMIM:619312, 5/30)
- EXOSC2: retinitis pigmentosa-hearing loss-premature aging-short stature-facial dysmorphism syndrome (OMIM:617763, 3/3)
- BBIP1: Bardet-Biedl syndrome (ORPHA:110, frequent); Bardet-Biedl syndrome 18 (OMIM:615995, 1/1)
- PTPN11: Noonan syndrome (ORPHA:648, occasional); Noonan syndrome 1 (OMIM:163950)
- LSS: Alopecia-intellectual disability syndrome (ORPHA:2850, frequent)
- RSPRY1: Progressive spondyloepimetaphyseal dysplasia-short stature-short fourth metatarsals-intellectual disability syndrome (ORPHA:457395, very frequent)
- DLL4: Adams-Oliver syndrome 6 (OMIM:616589, 8/23); Adams-Oliver syndrome (ORPHA:974, frequent)
- BBS12: Bardet-Biedl syndrome (ORPHA:110, frequent)
- ZMIZ1: neurodevelopmental disorder with dysmorphic facies and distal skeletal anomalies (OMIM:618659)
- MYMK: Carey-Fineman-Ziter syndrome (ORPHA:1358, very frequent)
- RHOA: ectodermal dysplasia with facial dysmorphism and acral, ocular, and brain anomalies (OMIM:618727, 2/7)
- SLURP1: mal de Meleda (OMIM:248300)
- PAPSS2: spondyloepimetaphyseal dysplasia, PAPSS2 type (OMIM:612847)
- KDSR (3-ketodihydrosphingosine reductase): Erythrokeratodermia variabilis (ORPHA:317, occasional)
- ATP7A: Occipital horn syndrome (ORPHA:198, frequent)
- BBS4: Bardet-Biedl syndrome (ORPHA:110, frequent); Bardet-Biedl syndrome 4 (OMIM:615982)
- KDM6A: Kabuki syndrome 2 (OMIM:300867, 19/60); Kabuki syndrome 1 (OMIM:147920, 4/4); Kabuki syndrome (ORPHA:2322, occasional)
- IHH: brachydactyly type A1 (OMIM:112500); acrocapitofemoral dysplasia (OMIM:607778, 6/6)
- DPYSL5: 3C syndrome (ORPHA:7, occasional)
- CBL: Noonan syndrome (ORPHA:648, occasional)
- DYNLT2B: short-rib thoracic dysplasia 17 with or without polydactyly (OMIM:617405, 4/7)
- SRCAP: Floating-Harbor syndrome (ORPHA:2044, occasional); Floating-Harbor syndrome (OMIM:136140, 9/12)
- GLI3: Pallister-Hall syndrome (ORPHA:672, frequent); Greig cephalopolysyndactyly syndrome (OMIM:175700, 2/2)
- ACAN: spondyloepimetaphyseal dysplasia, aggrecan type (OMIM:612813); Spondyloepimetaphyseal dysplasia, aggrecan type (ORPHA:171866, very frequent); Short stature-advanced bone age-early-onset osteoarthritis syndrome (ORPHA:435804, frequent); 1 more
- KIF15: 21q22.11q22.12 microdeletion syndrome (ORPHA:261323, frequent)
- WAC: Facial dysmorphism-developmental delay-behavioral abnormalities syndrome due to WAC point mutation (ORPHA:466950, occasional)
- WDR35: Cranioectodermal dysplasia (ORPHA:1515, very frequent); short-rib thoracic dysplasia 7 with or without polydactyly (OMIM:614091); cranioectodermal dysplasia 2 (OMIM:613610, 2/2)
- IFT52: Cranioectodermal dysplasia (ORPHA:1515, very frequent); short-rib thoracic dysplasia 16 with or without polydactyly (OMIM:617102, 1/1)
- RBPJ: Adams-Oliver syndrome (ORPHA:974, frequent)
- SLC35D1: schneckenbecken dysplasia (OMIM:269250)
- PDE4D: PDE4D haploinsufficiency syndrome (ORPHA:439822, very frequent); Acrodysostosis (ORPHA:950, very frequent); acrodysostosis 2 with or without hormone resistance (OMIM:614613, 4/4)
- EXT1: Trichorhinophalangeal syndrome type 2 (ORPHA:502, occasional)
- FAM20C: lethal osteosclerotic bone dysplasia (OMIM:259775, occasional)
- TBX15: Pelviscapular dysplasia (ORPHA:93333, obligate)
- MKKS: Bardet-Biedl syndrome (ORPHA:110, frequent); McKusick-Kaufman syndrome (ORPHA:2473, occasional)
- RB1 (RB transcriptional corepressor 1): Monosomy 13q14 syndrome (ORPHA:1587, frequent)
- PTHLH: brachydactyly type E2 (OMIM:613382)
- IFT81: short-rib thoracic dysplasia 19 with or without polydactyly (OMIM:617895)
- PDGFRB: acroosteolysis-keloid-like lesions-premature aging syndrome (OMIM:601812, 1/4)
- SLC2A1: Hereditary cryohydrocytosis with reduced stomatin (ORPHA:168577, occasional)
- NXN: robinow syndrome, autosomal recessive 2 (OMIM:618529, 3/3); Autosomal recessive Robinow syndrome (ORPHA:1507, very frequent)
- WDR19: Cranioectodermal dysplasia (ORPHA:1515, very frequent); Jeune syndrome (ORPHA:474, frequent); asphyxiating thoracic dystrophy 5 (OMIM:614376, 1/1)
- PIGK: neurodevelopmental disorder with hypotonia and cerebellar atrophy, with or without seizures (OMIM:618879)
- PDPN: 1p36 deletion syndrome (ORPHA:1606, very frequent)
- TWIST1 (twist family bHLH transcription factor 1): Saethre-Chotzen syndrome (OMIM:101400); Saethre-Chotzen syndrome (ORPHA:794, frequent); Non-syndromic bicoronal craniosynostosis (ORPHA:35099, occasional)
- LIFR: Stüve-Wiedemann syndrome 1 (OMIM:601559, 2/6)
- SMARCD2: specific granule deficiency 2 (OMIM:617475, 1/3)
- EPB41L1: intellectual disability, autosomal dominant 11 (OMIM:614257, 3/11)
- TRIM32: Bardet-Biedl syndrome (ORPHA:110, frequent)
- FBN1: Acromicric dysplasia (ORPHA:969, very frequent); Weill-Marchesani syndrome 2, dominant (OMIM:608328); Weill-Marchesani syndrome (ORPHA:3449, very frequent); 1 more
- HSPG2: 1p36 deletion syndrome (ORPHA:1606, very frequent)
- APC2: intellectual developmental disorder, autosomal recessive 74 (OMIM:617169, 1/1)
- GATA5: Tetralogy of Fallot (ORPHA:3303, very frequent)
- CPLANE1: orofaciodigital syndrome type 6 (OMIM:277170); Orofaciodigital syndrome type 6 (ORPHA:2754, frequent)
- SMG9: NEURODEVELOPMENTAL DISORDER WITH INTENTION TREMOR, PYRAMIDAL SIGNS, DYSPRAXIA, AND OCULAR ANOMALIES (OMIM:619995, 2/5)
- ROR2: Autosomal recessive Robinow syndrome (ORPHA:1507, very frequent); autosomal recessive Robinow syndrome (OMIM:268310, 24/24)
- WNT5A: autosomal dominant Robinow syndrome 1 (OMIM:180700, 6/6); Autosomal dominant Robinow syndrome (ORPHA:3107, very frequent)
- KDR: Tetralogy of Fallot (ORPHA:3303, very frequent)
- DVL3: Autosomal dominant Robinow syndrome (ORPHA:3107, very frequent); autosomal dominant Robinow syndrome 3 (OMIM:616894, 4/4)
- FAM149B1: Orofaciodigital syndrome type 6 (ORPHA:2754, frequent)
- WDPCP: Bardet-Biedl syndrome (ORPHA:110, frequent)
- TELO2: TELO2-related intellectual disability-neurodevelopmental disorder (OMIM:616954, 3/6); TELO2-related intellectual disability-neurodevelopmental disorder (ORPHA:488642, frequent)
- SCUBE3: short stature, facial dysmorphism, and skeletal anomalies with or without cardiac anomalies 2 (OMIM:619184, 12/15)
- SLC26A2: Atelosteogenesis type II (ORPHA:56304, frequent); Diastrophic dysplasia (ORPHA:628, occasional); multiple epiphyseal dysplasia type 4 (OMIM:226900); 1 more
- TMEM231: Orofaciodigital syndrome type 6 (ORPHA:2754, frequent)
- MAP3K7: cardiospondylocarpofacial syndrome (OMIM:157800, 5/5); Cardiospondylocarpofacial syndrome (ORPHA:3238, very frequent)
- TLK2 (tousled like kinase 2): intellectual developmental disorder, autosomal dominant 57 (OMIM:618050, 1/2)
- GJB4: Erythrokeratodermia variabilis (ORPHA:317, occasional)
- CSNK2A1: Okur-Chung neurodevelopmental syndrome (OMIM:617062, 1/5)
- TMEM67: RHYNS Syndrome (OMIM:602152)
- VPS35L: 3C syndrome (ORPHA:7, occasional)
- LONP1: CODAS syndrome (ORPHA:1458, very frequent)
- EOGT: Adams-Oliver syndrome (ORPHA:974, frequent)
- MARS1: trichothiodystrophy 9, nonphotosensitive (OMIM:619692, 1/1)
- MAFB: Duane retraction syndrome (ORPHA:233, occasional)
- SMC1A: Cornelia de Lange syndrome 2 (OMIM:300590)
- TMEM216 (transmembrane protein 216): Orofaciodigital syndrome type 6 (ORPHA:2754, frequent)
- UBE4B: 1p36 deletion syndrome (ORPHA:1606, very frequent)
- DOCK6: Adams-Oliver syndrome (ORPHA:974, frequent)
- KIF7: acrocallosal syndrome (OMIM:200990); Orofaciodigital syndrome type 6 (ORPHA:2754, frequent)
- GNAS-AS1: pseudohypoparathyroidism type 1B (OMIM:603233, occasional)
- ZDHHC9: Lujan-Fryns syndrome (ORPHA:776, occasional)
- RNU2-2 (RNA, U2 small nuclear 2): developmental and epileptic encephalopathy 119 (OMIM:621304, 1/1)
- BBS9 (Bardet-Biedl syndrome 9): Bardet-Biedl syndrome (ORPHA:110, frequent); Bardet-Biedl syndrome 9 (OMIM:615986, 2/2)
- MKS1: Bardet-Biedl syndrome (ORPHA:110, frequent)
- IFT74: Bardet-Biedl syndrome (ORPHA:110, frequent)
- PTBP1: STAD syndrome (OMIM:621495, 1/1)
- SPART: Troyer syndrome (OMIM:275900)
- POGZ: intellectual disability-microcephaly-strabismus-behavioral abnormalities syndrome (OMIM:616364, 9/22)
- FGD1: Aarskog-Scott syndrome, X-linked (OMIM:305400, 4/4)
- RIN2: RIN2 syndrome (OMIM:613075, occasional); RIN2 syndrome (ORPHA:217335, occasional)
- BAP1 (BRCA1 associated deubiquitinase 1): Kury-Isidor syndrome (OMIM:619762, 2/11)
- COL2A1: vitreoretinopathy with phalangeal epiphyseal dysplasia (OMIM:619248); spondyloperipheral dysplasia (OMIM:271700, 1/1); Torrance type platyspondylic dysplasia (OMIM:151210, 1/2); 1 more
- CEP19: Bardet-Biedl syndrome (ORPHA:110, frequent)
- ALG6: ALG6-CDG (ORPHA:79320, very rare)
- RDH11: Retinitis pigmentosa-juvenile cataract-short stature-intellectual disability syndrome (ORPHA:436245, frequent)
- DYNC2I1: Jeune syndrome (ORPHA:474, frequent); short-rib thoracic dysplasia 8 with or without polydactyly (OMIM:615503)
- LZTR1: Noonan syndrome (ORPHA:648, occasional)
- GJB3: Erythrokeratodermia variabilis (ORPHA:317, occasional)
- DPH2: developmental delay with short stature, dysmorphic facial features, and sparse hair 2 (OMIM:620062, 1/3)
- PTEN: Cowden syndrome (ORPHA:201, occasional)
- TASP1: Suleiman-El-Hattab syndrome (OMIM:618950, 1/4)
- NRAS: Noonan syndrome (ORPHA:648, occasional)
- CFAP418: Bardet-Biedl syndrome (ORPHA:110, frequent)
- CHRNA7: chromosome 15q13.3 microdeletion syndrome (OMIM:612001, 3/19)
- FAM111A: osteocraniostenosis (OMIM:602361)
- PRMT7: short stature-brachydactyly-obesity-global developmental delay syndrome (OMIM:617157, 4/6); Short stature-brachydactyly-obesity-global developmental delay syndrome (ORPHA:464288, very frequent)
- FBXO28 (F-box protein 28): developmental and epileptic encephalopathy 100 (OMIM:619777, 1/1)
- NKX2-6: Tetralogy of Fallot (ORPHA:3303, very frequent)
- PPP2R3C (protein phosphatase 2 regulatory subunit B''gamma): XY type gonadal dysgenesis-associated anomalies syndrome (ORPHA:1770, very frequent)
- YY1AP1: grange syndrome (OMIM:602531)
- LTBP2: Weill-Marchesani syndrome 3 (OMIM:614819, 5/12); Weill-Marchesani syndrome (ORPHA:3449, very frequent)
- COL11A2: Fibrochondrogenesis (ORPHA:2021, very frequent); Autosomal recessive otospondylomegaepiphyseal dysplasia (ORPHA:1427, frequent)
- HHAT: chondrodysplasia-pseudohermaphroditism syndrome (OMIM:600092, 1/2)
- UBAP2L (ubiquitin associated protein 2 like): neurodevelopmental disorder with impaired language, behavioral abnormalities, and dysmorphic facies (OMIM:620494, 2/2)
- PRDM16: 1p36 deletion syndrome (ORPHA:1606, very frequent)
- SMARCA2: intellectual disability-sparse hair-brachydactyly syndrome (OMIM:601358); Nicolaides-Baraitser syndrome (ORPHA:3051, very frequent)
- CEP120: Jeune syndrome (ORPHA:474, frequent)
- INPPL1: Opsismodysplasia (ORPHA:2746, very frequent)
- DYNC2LI1: Jeune syndrome (ORPHA:474, frequent); short-rib thoracic dysplasia 15 with polydactyly (OMIM:617088, 1/2)
- DPF2: Coffin-Siris syndrome 7 (OMIM:618027, 5/8)
- CCDC22: 3C syndrome (ORPHA:7, occasional)
- WASHC5: 3C syndrome (ORPHA:7, occasional)
- MMP23B: 1p36 deletion syndrome (ORPHA:1606, very frequent)
- ATRX: X-linked alpha-thalassemia-intellectual disability syndrome (ORPHA:847, occasional); intellectual disability-hypotonic facies syndrome, X-linked, 1 (OMIM:309580)
- PLXND1 (plexin D1): Moebius syndrome (ORPHA:570, frequent)
- DHCR7: Smith-Lemli-Opitz syndrome (ORPHA:818, occasional)
- PRKAR1B (protein kinase cAMP-dependent type I regulatory subunit beta): Marbach-Schaaf neurodevelopmental syndrome (OMIM:619680, 1/6)
- ESCO2: Roberts syndrome (ORPHA:3103, frequent); Roberts-SC phocomelia syndrome (OMIM:268300)
- SOS1 (SOS Ras/Rac guanine nucleotide exchange factor 1): Noonan syndrome (ORPHA:648, occasional)
